microRNA: cfa-miR-8808
Species: Canis lupus familiaris
Database: miRDB v6.0
Method: targets predicted by MirTarget, scored from 50 to 100; a score above 80 is most likely real

Predicted targets, score 80 to 90 (102):
- ABCD3 (ATP binding cassette subfamily D member 3)
- ABLIM1 (actin binding LIM protein 1)
- AMFR (autocrine motility factor receptor)
- AMMECR1 (AMMECR nuclear protein 1)
- ANOS1 (anosmin 1)
- ARHGEF33 (Rho guanine nucleotide exchange factor 33)
- BCLAF1 (BCL2 associated transcription factor 1)
- C31H21orf91 (chromosome 31 C21orf91 homolog)
- CALM2 (calmodulin 2)
- CAPZA1 (capping actin protein of muscle Z-line subunit alpha 1)
- CDC42EP2 (CDC42 effector protein 2)
- CLASP2 (cytoplasmic linker associated protein 2)
- CLEC16A (C-type lectin domain containing 16A)
- CNTNAP2 (contactin associated protein 2)
- DCAF1 (DDB1 and CUL4 associated factor 1)
- DENND2B (DENN domain containing 2B)
- DENND4C (DENN domain containing 4C)
- EFHB (EF-hand domain family member B)
- EFR3B (EFR3 homolog B)
- EHF (ETS homologous factor)
- EPB41L3 (erythrocyte membrane protein band 4.1 like 3)
- EXPH5 (exophilin 5)
- FAM219A (family with sequence similarity 219 member A)
- FUT1 (fucosyltransferase 1)
- GART (phosphoribosylglycinamide formyltransferase, phosphoribosylglycinamide synthetase, phosphoribosylaminoimidazole synthetase)
- GNAS (GNAS complex locus)
- GOLGB1 (golgin B1)
- GPATCH8 (G-patch domain containing 8)
- GRM5 (glutamate metabotropic receptor 5)
- GTF2E1 (general transcription factor IIE subunit 1)
- GTF3C1 (general transcription factor IIIC subunit 1)
- HDAC1 (histone deacetylase 1)
- HP1BP3 (heterochromatin protein 1 binding protein 3)
- JADE1 (jade family PHD finger 1)
- KCNJ3 (potassium inwardly rectifying channel subfamily J member 3)
- KDELR2 (KDEL endoplasmic reticulum protein retention receptor 2)
- KIFBP (kinesin family binding protein)
- KPNA6 (karyopherin subunit alpha 6)
- KRT74 (keratin 74)
- LARP4 (La ribonucleoprotein 4)
- LHX6 (LIM homeobox 6)
- LOC100687713 (BUB3-interacting and GLEBS motif-containing protein ZNF207)
- LOC102153143 (SREBP regulating gene protein)
- LOC480492 (lysozyme-like protein 6)
- LRRC41 (leucine rich repeat containing 41)
- LYRM7 (LYR motif containing 7)
- MRPL43 (mitochondrial ribosomal protein L43)
- MTF1 (metal regulatory transcription factor 1)
- NAV2 (neuron navigator 2)
- NEU3 (neuraminidase 3)
- NRIP3 (nuclear receptor interacting protein 3)
- NUCLEOLIN (nucleolin multifunctional protein)
- PABIR2 (PABIR family member 2)
- PAFAH1B1 (platelet activating factor acetylhydrolase 1b regulatory subunit 1)
- PBX1 (PBX homeobox 1)
- PHAF1 (phagosome assembly factor 1)
- PHF21A (PHD finger protein 21A)
- PHF24 (PHD finger protein 24)
- PLEKHH2 (pleckstrin homology, MyTH4 and FERM domain containing H2)
- PRKAG1 (protein kinase AMP-activated non-catalytic subunit gamma 1)
- PSEN1 (presenilin 1)
- PTP4A1 (protein tyrosine phosphatase 4A1)
- PUM2 (pumilio RNA binding family member 2)
- RIMS3 (regulating synaptic membrane exocytosis 3)
- RNF225 (ring finger protein 225)
- RNF38 (ring finger protein 38)
- RPGRIP1L (RPGRIP1 like)
- SBNO1 (strawberry notch homolog 1)
- SCN4B (sodium voltage-gated channel beta subunit 4)
- SDHAF1 (succinate dehydrogenase complex assembly factor 1)
- SERTAD3 (SERTA domain containing 3)
- SLC11A2 (solute carrier family 11 member 2)
- SLC17A1 (solute carrier family 17 member 1)
- SMPD3 (sphingomyelin phosphodiesterase 3)
- SNTN (sentan, cilia apical structure protein)
- SPIN4 (spindlin family member 4)
- SPRING1 (SREBF pathway regulator in golgi 1)
- SRRM4 (serine/arginine repetitive matrix 4)
- SZRD1 (SUZ RNA binding domain containing 1)
- TBC1D10C (TBC1 domain family member 10C)
- THNSL1 (threonine synthase like 1)
- TIMP3 (TIMP metallopeptidase inhibitor 3)
- TMEM164 (transmembrane protein 164)
- TMEM183A (transmembrane protein 183A)
- TMTC4 (transmembrane O-mannosyltransferase targeting cadherins 4)
- TOX (thymocyte selection associated high mobility group box)
- TP53INP1 (tumor protein p53 inducible nuclear protein 1)
- TP53INP2 (tumor protein p53 inducible nuclear protein 2)
- TRANK1 (tetratricopeptide repeat and ankyrin repeat containing 1)
- TSLIG2 (tRNA splicing ligase complex subunit 2)
- TTC33 (tetratricopeptide repeat domain 33)
- TXNIP (thioredoxin interacting protein)
- UBR2 (ubiquitin protein ligase E3 component n-recognin 2)
- UNC119B (unc-119 lipid binding chaperone B)
- USP11 (ubiquitin specific peptidase 11)
- VARS2 (valyl-tRNA synthetase 2, mitochondrial)
- WASHC5 (WASH complex subunit 5)
- XKR7 (XK related 7)
- ZBTB39 (zinc finger and BTB domain containing 39)
- ZFAND3 (zinc finger AN1-type containing 3)
- ZMAT2 (zinc finger matrin-type 2)
- ZNF410 (zinc finger protein 410)

Predicted targets, score 90 to 100 (43):
TAF4B SPX NXN INTS9 THSD7B DYNLT1 GRAMD1B MTCL2 LYPD3 TFG MAP3K13 FMOD PYM1 RIMKLA ADRA2B CBL RTF1 IL36B PRKD3 POU1F1 SEMA6D CLCN6 DAAM2 SEMA4D IP6K2
HIP1 HNF4A GLG1 PLEKHA5 GAS7 UBXN10 P2RY2 MOBP PPHLN1 LIX1 PRR3 PSME3 SFXN3 CORO2B TBL2 DIPK1A CBFA2T2 GP2

Transcript models since retired from RefSeq, score 80 or more (273):
XM_014110919, XM_005636832, XM_014108321, XM_014113443, XM_014117969, XM_014115569, XM_014110883, XM_014113603, XM_014108821, XM_005638175, XM_014108811, XM_014112012, XM_014110376, XM_014108808, XM_014122732, XM_014115681, XM_005638775, XM_005633644, XM_005638773, XM_014110875, XM_014122606, XM_014106715, XM_545786, XM_005631807, XM_005621916,
XM_005633544, XM_014116019, XM_014121356, XM_014108411, XM_014119131, XM_846698, XM_005624327, XM_014121476, XM_014122562, XM_014108413, XM_014122250, XM_005621389, XM_014115563, XM_014122561, XM_005634942, XM_014117111, XM_005616558, XM_014121061, XM_014122746, XM_005621177, XM_014106904, XM_005631845, XM_014108637, XM_014113444, XM_014117133,
XM_014108410, XM_005642154, XM_014115570, XM_005639797, XM_014107076, XM_005642147, XM_014114527, XM_014110868, XM_005634190, XM_014115562, XM_014107078, XM_014115557, XM_856804, XM_014111315, XM_014121059, XM_005622006, XM_014111602, XM_014115559, XM_014115564, XM_014117787, XM_014114023, XM_014106957, XM_014116796, XM_014115888, XM_005638382,
XM_014114307, XM_014117500, XM_014115572, XM_005624392, XM_003434754, XM_014106714, XM_014121679, XM_005624395, XM_014121436, XM_014115673, XM_005615636, XM_005617294, XM_005636971, XM_014116429, XM_014119779, XM_014108818, XM_005617139, XM_014108393, XM_014108638, XM_014115561, XM_003431530, XM_014115567, XM_014113351, XM_537442, XM_014121058,
XM_005626811, XM_014108322, XM_005634187, XM_014115568, XM_545076, XM_014121473, XM_005626815, XM_535888, XM_014112015, XM_014115644, XM_005626666, XM_014115552, XM_005628873, XM_005631294, XM_005620052, XM_014112656, XM_014108815, XM_014115550, XM_014107587, XM_014110863, XM_014111319, XM_014119129, XM_014121475, XM_005642272, XM_014115566,
XM_014113353, XM_014121050, XM_014112014, XM_014116018, XM_014109719, XM_014115685, XM_014115551, XM_005640418, XM_005641668, XM_005617873, XM_014122653, XM_014113354, XM_014108814, XM_014107075, XM_014117861, XM_014121063, XM_014115669, XM_014112013, XM_005629035, XM_536508, XM_014107074, XM_014112011, XM_014108812, XM_014115889, XM_014118411,
XM_005641092, XM_005633380, XM_014116517, XM_005630339, XM_014119130, XM_005630168, XM_005634193, XM_014121056, XM_005624393, XM_014112655, XM_014121047, XM_014115895, XM_014118806, XM_014115643, XM_014119781, XM_005634194, XM_005636827, XM_014116518, XM_005636968, XM_014108394, XM_014115555, XM_005623169, XM_005619819, XM_005642316, XM_005634192,
XM_014121062, XM_539752, XM_014110375, XM_014112009, XM_005615959, XM_014122747, XM_005634195, XM_005626816, XM_014106712, XM_014115683, XM_014109725, XM_005634188, XM_014111603, XM_014110540, XM_005637750, XM_014115674, XM_014106613, XM_014107073, XM_005626810, XM_014115556, XM_014121437, XM_014108409, XM_014121474, XM_014115573, XM_005627935,
XM_014108820, XM_844693, XM_005637087, XM_014115892, XM_005623170, XM_014108412, XM_014119778, XM_014109370, XM_005617865, XM_014106612, XM_005625409, XM_014121055, XM_005638007, XM_014116466, XM_014107077, XM_005634191, XM_014115678, XM_014119565, XM_014119782, XM_014112020, XM_850350, XM_005633647, XM_014109282, XM_014112010, XM_014121053,
XM_014112019, XM_014108813, XM_005634941, XM_005635089, XM_014112657, XM_005639796, XM_014112017, XM_005626812, XM_014106614, XM_005636974, XM_014117134, XM_005631118, XM_005623386, XM_014109314, XM_014115560, XM_538904, XM_014117499, XM_005638700, XM_014116795, XM_014115571, XM_005631844, XM_014108816, XM_014115890, XM_014115680, XM_005629486,
XM_005638006, XM_014115554, XM_005630656, XM_014121357, XM_014113352, XM_005638736, XM_014122251, XM_014117082, XM_014122560, XM_014108810, XM_014108817, XM_014119780, XM_014112827, XM_005630655, XM_014109895, XM_014108819, XM_005624394, XM_014113441, XM_014108408, XM_005641299, XM_014115565, XM_005633757, XM_014115558
